# ZNF544 (zinc finger protein 544)

Organism: Homo sapiens
Source: ChEA3 tissue library, endocrine glands
Content: genes co-expressed with the factor in samples of this tissue

Co-expressed genes (300):
C2orf92 ZNF528 DPH6 AC004953.1 DMAC2L NAALADL2 DYNC2H1 CXCR2 ZNF714 DNASE1 RP11-726G1.1 TMEM212 NBPF3 UNC13C ZNF670-ZNF695 KCNV1 ZNF462 RCSD1 DNAH7 RP11-252A24.2 AL354822.1 FCHO1 SLC35A3 ZNF208 INPP5B
TSPAN10 ZNF573 WHAMMP3 CMSS1 EPB41L4A KYNU ZFP14 ZNF766 CYB5R4 ZNF154 ACOT11 TMEM105 MX2 HMGB1P8 ABHD1 ZC3H6 KCNB1 NXNL2 TVP23C FGD5 ZNF546 LONP2 PGA3 TMC7 GHR
TTC7B ZNF611 FGD5P1 ZBP1 SNCAIP TPH2 APOBEC3D MDM4 PLEKHH2 NOL12 PSMG4 C10orf143 GPR173 ZNF551 CEP43 CA6 FRK CPT1C ZSCAN5A PDILT PRORSD1P ZNF780B QNG1 RP11-7D5.2 GANC
BEND2 CNR2 PRPSAP1 RRN3P1 HNRNPA1P54 ZNF605 C5AR2 MYORG INTS3 ZNF788P ZDHHC15 CCDC196 CCDC171 ASB3 TRIM7 SENP2 ZNF254 CCDC180 MS4A2 KIAA2012 GNRHR2 RP11-308D16.2 HHIPL1 KPNA5 KAT6A
ZNF826P MARVELD2 CCDC30 KCNA7 LYRM7 CARD8 PPIE ZNF273 KDM4A PALS2 CYP20A1 SP100 AP005901.1 CCDC66 AC005154.7 PHACTR3 AP4S1 MTATP6P2 NDUFA3P2 SBF2 TCTN1 HOOK3 KIRREL3 ZNF780A VWA2
CADPS RP11-124L9.2 EFCAB6 NOPCHAP1 UPB1 PARP8 C1orf174 RP1-76C18.1 PODNL1 RP11-10O17.1 ATXN3 ANKRD44 ZNF91 SFXN2 GRM3 TPRG1 CCDC200 VIPR2 RAD51D GXYLT2 ZNF397 DAPK1 KRT42P STAC2 RP11-294O2.1
ARL11 ATP9B SRGAP3 RP11-267J23.1 CCNB1IP1 SLC6A4 RP1-228H13.1 PCSK7 METTL15 ZNF471 DENND6A ANKUB1 RP3-403A15.5 RP1-3E10.2 SLFN12L LRRC36 EMP2 TNRC6B NIBAN3 ZNF717 RIPOR2 TCF7L2 ALOX15 DCUN1D2 RP11-477L16.2
GJD2 GTPBP3 EML6 B4GALNT2 GLIPR1L2 MTCO2P2 GAN RTBDN AC007679.4 MTRFR RP11-473P24.2 RAB42 ARID2 TPK1 RP4-803A2.1 RP11-467J12.4 RPL21P8 TMIGD2 SHQ1 SPG11 NBR2 H3P36 RIC8B TOGARAM1 ANKEF1
GOLGA6L1 RPS12P26 RPL17P17 PDE6A EIF4E2 TEX9 AC010886.2 RP11-402K9.1 RAD54L2 RPS6KA5 REL GUSBP1 JAM2 POU2AF1 HMGN2P28 LHFPL5 BAZ2B CENPV TMED8 CCDC144BP PIWIL2 CHST12 AC092933.4 ARF1P2 C9orf72
MTND2P16 ZFX RPS27P29 ZNF354B ASRGL1 ZNF660 RPS6P20 MAB21L3 ANKRD20A19P CCDC146 RP11-797H7.1 TULP4 MTHFD2P2 WTIP FAM47B DAOA KBTBD12 RP1-134O19.3 RP11-613F7.1 CYP51A1P1 ERVW-1 HSPE1P10 SLC11A1 RP11-9D8.1 MOK
MAN1A2 AP000769.1 EEF1GP3 EFHC1 SLC9A7 TFAP4 GFRAL ZNF765 KCNK6 FOXP1 RP3-388M5.8 ZNF554 SLC7A10 EEF1GP7 MTND5P9 INO80C PLEK2 DRAXIN CD3G DDHD1 HSPB2-C11orf52 ZNF493 NDUFB4P6 TBX4 MYO9A
RP11-57C19.2 RRP1 RP11-111F16.2 UBE2D4 HSPB2 LANCL3 MCPH1 PPIL6 SENP5 COX4I1P2 DYNC2LI1 CDHR4 MGA RASA2 PLCE1 ZNF879 STXBP4 ST13P15 CTC-470E21.1 UGGT2 RPL23AP70 SMG1P1 CFAP20DC TMPRSS7 ADD2
